Disease: thrombophilia
Species: Xenopus laevis
Database: Alliance of Genome Resources disease annotations
Description: A blood coagulation disease that is characterized by an increased tendency to form clots.
Identifier: DOID:2452
Synonyms: hypercoagulabilities; hypercoagulability; hypercoagulability state; thrombophilias
Parent terms: is a blood coagulation disease
Child terms with annotated genes: X-linked thrombophilia due to factor IX defect (2); heparin cofactor II deficiency (2); thrombophilia due to activated protein C resistance (3); thrombophilia due to HRG deficiency (1); thrombophilia due to thrombin defect (7); thrombotic thrombocytopenic purpura (6); disseminated intravascular coagulation (18); prothrombin deficiency (2); protein S deficiency (2); antithrombin III deficiency (2); protein C deficiency (2)
Evidence codes: IEA electronic annotation

Associated genes (6):
- fga.L (fibrinogen alpha chain L homeolog): implicated via orthology, IEA based on FGA (Hsa)
- fga.S (fibrinogen alpha chain S homeolog): implicated via orthology, IEA based on FGA (Hsa)
- mthfr.L (methylenetetrahydrofolate reductase (NAD(P)H) L homeolog): implicated via orthology, IEA based on MTHFR (Hsa)
- mthfr.S (methylenetetrahydrofolate reductase (NAD(P)H) S homeolog): implicated via orthology, IEA based on MTHFR (Hsa)
- proc.L (protein C, inactivator of coagulation factors Va and VIIIa L homeolog): implicated via orthology, IEA based on PROC (Hsa)
- proc.S (protein C, inactivator of coagulation factors Va and VIIIa S homeolog): implicated via orthology, IEA based on PROC (Hsa)

Further genes annotated to more specific terms (28):
- f3.S (coagulation factor III (thromboplastin, tissue factor) S homeolog)
- il10.S (interleukin 10 S homeolog)
- il10.L (interleukin 10 L homeolog)
- pros1.L (protein S L homeolog)
- f9.L (coagulation factor 9 L homeolog)
- cd36.L (CD36 molecule (CD36 blood group) L homeolog)
- f2.L (coagulation factor II, thrombin L homeolog)
- il6.S (interleukin 6 S homeolog)
- tnf.S (tumor necrosis factor S homeolog)
- f3.L (coagulation factor III (thromboplastin, tissue factor) L homeolog)
- hrg.L (histidine rich glycoprotein L homeolog)
- f13a1.L (coagulation factor XIII, A1 polypeptide L homeolog)
- f13a1.S (coagulation factor XIII, A1 polypeptide S homeolog)
- serpinc1.L (serpin peptidase inhibitor, clade C (antithrombin), member 1 L homeolog)
- adamts13.L (ADAM metallopeptidase with thrombospondin type 1 motif 13 L homeolog)
- vwf.L (von Willebrand factor L homeolog)
- tnf.L (tumor necrosis factor L homeolog)
- cd36.S (CD36 molecule (CD36 blood group) S homeolog)
- il6.L (interleukin 6 L homeolog)
- pros1.S (protein S S homeolog)
- plat.L (plasminogen activator, tissue L homeolog)
- serpind1.L (serpin peptidase inhibitor, clade D (heparin cofactor), member 1 L homeolog)
- f9.S (coagulation factor 9 S homeolog)
- f5.L (coagulation factor V (proaccelerin, labile factor) L homeolog)
- serpinc1.S (serpin peptidase inhibitor, clade C (antithrombin), member 1 S homeolog)
- habp2.L (hyaluronan binding protein 2 L homeolog)
- f2.S (coagulation factor II, thrombin S homeolog)
- serpind1.S (serpin peptidase inhibitor, clade D (heparin cofactor), member 1 S homeolog)
